7-AMINO-4-HYDROXY-2-NAPHTHALENESULFONIC ACID
Homo sapiens, DSigDB

Evidence: ChEMBL activity

Targets (1):
- KDM4A (lysine demethylase 4A): Potency 44668.4 nM
